Organism: Sus scrofa
Source: Gene Ontology annotations
Aspect: molecular function
Evidence codes: IBA biological aspect of ancestor; IEA electronic annotation

Genes annotated directly (1):
- PIR (pirin): enables, IEA; IBA

GO term: quercetin 2,3-dioxygenase activity
Catalysis of the reaction: H+ + O2 + quercetin = 2-(3,4-dihydroxybenzoyloxy)-4,6-dihydroxybenzoate + CO.
Identifier: GO:0008127
Parent terms: is a oxidoreductase activity, acting on single donors with incorporation of molecular oxygen, incorporation of two atoms of oxygen
